Disease: Gastrostomy tube feeding in infancy
Species: Homo sapiens
Database: DisGeNET, all sources
UMLS: C4023342
Class: Finding

Score 0.1 to 0.3 (38):
- CACNA1C (calcium voltage-gated channel subunit alpha1 C)
- H3-3A (H3.3 histone A)
- PRPS1 (phosphoribosyl pyrophosphate synthetase 1)
- SCN4A (sodium voltage-gated channel alpha subunit 4)
- SCN8A (sodium voltage-gated channel alpha subunit 8)
- SMARCB1 (SWI/SNF related BAF chromatin remodeling complex subunit B1)
- SON (SON DNA and RNA binding protein)
- TRIO (trio Rho guanine nucleotide exchange factor)
- CDK13 (cyclin dependent kinase 13)
- DCHS1 (dachsous cadherin-related 1)
- ST3GAL5 (ST3 beta-galactoside alpha-2,3-sialyltransferase 5)
- PIGQ (phosphatidylinositol glycan anchor biosynthesis class Q)
- TRIP4 (thyroid hormone receptor interactor 4)
- PIGL (phosphatidylinositol glycan anchor biosynthesis class L)
- COG5 (component of oligomeric golgi complex 5)
- SLC9A6 (solute carrier family 9 member A6)
- ADNP (activity dependent neuroprotector homeobox)
- SETBP1 (SET binding protein 1)
- COQ2 (coenzyme Q2, polyprenyltransferase)
- PGAP2 (post-GPI attachment to proteins 2)
- PSAT1 (phosphoserine aminotransferase 1)
- SEPSECS (Sep (O-phosphoserine) tRNA:Sec (selenocysteine) tRNA synthase)
- POMP (proteasome maturation protein)
- MAGEL2 (MAGE family member L2)
- PIGV (phosphatidylinositol glycan anchor biosynthesis class V)
- KLHL7 (kelch like family member 7)
- PDSS2 (decaprenyl diphosphate synthase subunit 2)
- FAT4 (FAT atypical cadherin 4)
- ASXL3 (ASXL transcriptional regulator 3)
- ITCH (itchy E3 ubiquitin protein ligase)
- PIGO (phosphatidylinositol glycan anchor biosynthesis class O)
- PIGY (phosphatidylinositol glycan anchor biosynthesis class Y)
- PNPT1 (polyribonucleotide nucleotidyltransferase 1)
- PGAP3 (post-GPI attachment to proteins phospholipase 3)
- TBCK (TBC1 domain containing kinase)
- KCTD7 (potassium channel tetramerization domain containing 7)
- PIGW (phosphatidylinositol glycan anchor biosynthesis class W)
- UNC80 (unc-80 subunit of NALCN channel complex)
